Relations of Homo sapiens SRRM1 in curated interaction databases, through Pathway Commons

SRRM1 interacts with ABI1 (BioGRID) [PMID 21988832]; ABT1 (BioGRID) [PMID 33961781]; ACIN1 (BioGRID) [PMID 16159877]; ACTC1 (BioGRID) [PMID 30890647]; AKAP13 (BioGRID) [PMID 32203420]; ALYREF (BioGRID/HPRD) [PMID 12093754, 15998806, 35831314]; ANLN (BioGRID) [PMID 31586073]; ANOS1 (BioGRID) [PMID 33961781]; APEX1 (BioGRID) [PMID 28986522]; ARHGAP39 (IntAct/BioGRID) [PMID 32203420]; ARHGEF10L (BioGRID) [PMID 32203420]; ARL10 (BioGRID) [PMID 35844135]; ARL16 (BioGRID) [PMID 35844135]; ARMC7 (IntAct) [PMID 33509932]; ASB7 (BioGRID) [PMID 16159877]; ASH2L (BioGRID) [PMID 16159877]; ATF1 (BioGRID) [PMID 12581738]; AURKB (BioGRID) [PMID 31586073]; BAP1 (BioGRID) [PMID 35446349]; BARD1 (BioGRID) [PMID 22990118]; BCLAF1 (BioGRID/HPRD) [PMID 16055720, 16159877]; BMI1 (IntAct/BioGRID) [PMID 34316702]; BRD2 (BioGRID) [PMID 30554943]; BRD3 (BioGRID) [PMID 30554943, 31753913]; BRD4 (BioGRID) [PMID 31239290, 32416067, 35987950].
SRRM1 interacts with BRD7 (BioGRID) [PMID 30940648]; BRDT (BioGRID) [PMID 30554943]; BTF3 (BioGRID) [PMID 33644029]; BUD13 (IntAct) [PMID 33509932]; BZW1 (BioGRID) [PMID 35831314]; CAND1 (IntAct/BioGRID) [PMID 21145461]; CBX3 (BioGRID) [PMID 16159877]; CCP110 (IntAct) [PMID 35709258]; CCT5 (BioGRID) [PMID 16159877]; CD2BP2 (BioGRID) [PMID 28561026]; CDC14A (BioGRID) [PMID 28675297]; CDC5L (IntAct/BioGRID) [PMID 11101529, 16159877, 20467437, 33509932, 35831314]; CDK8 (IntAct) [PMID 29568061]; CDX1 (IntAct/BioGRID) [PMID 28514442]; CEP170 (IntAct) [PMID 35709258]; CEP192 (IntAct) [PMID 35709258]; CFTR (IntAct/BioGRID) [PMID 26618866]; CHCHD1 (BioGRID) [PMID 32877691]; CHD3 (BioGRID) [PMID 28977666]; CHD4 (BioGRID) [PMID 16159877, 28977666, 32744500]; CHMP4B (BioGRID) [PMID 31586073]; CIAO1 (BioGRID) [PMID 37689310]; CIT (BioGRID) [PMID 31586073]; CLK1 (BioGRID) [PMID 26167880]; CLK2 (IntAct/BioGRID) [PMID 25416956, 26871637, 28514442].
SRRM1 interacts with CLK3 (BioGRID) [PMID 33961781]; CMTR1 (BioGRID) [PMID 30320910]; CNGB1 (BioGRID) [PMID 16159877]; CNOT3 (BioGRID) [PMID 16159877]; CPSF6 (BioGRID) [PMID 35271311]; CRIPT (IntAct) [PMID 33509932]; CRNKL1 (IntAct) [PMID 33509932]; CRYBB3 (BioGRID) [PMID 16159877]; CSNK2A1 (IntAct/BioGRID) [PMID 22113938, 36736316]; CSNK2A2 (IntAct/BioGRID) [PMID 23455922, 36736316]; CSNK2A3 (BioGRID) [PMID 36736316]; CSNK2B (BioGRID) [PMID 16159877]; CSTF2 (BioGRID) [PMID 16159877]; CUL3 (IntAct/BioGRID) [PMID 21145461]; CUL4B (BioGRID) [PMID 28225217]; CWC15 (IntAct/BioGRID) [PMID 33509932, 35831314]; CWC22 (IntAct) [PMID 33509932]; CWC27 (IntAct) [PMID 33509932]; DCAF4 (BioGRID) [PMID 37689310]; DDRGK1 (BioGRID) [PMID 32807901]; DDX21 (BioGRID) [PMID 16159877]; DDX23 (BioGRID) [PMID 34079125]; DDX39B (BioGRID) [PMID 27684187, 35831314]; DDX41 (IntAct) [PMID 25920683]; DDX5 (BioGRID) [PMID 16159877, 26344197].
SRRM1 interacts with DEK (BioGRID/HPRD) [PMID 10908574, 35831314]; DET1 (BioGRID) [PMID 37689310]; DHX15 (BioGRID) [PMID 26344197]; DHX16 (IntAct/BioGRID) [PMID 16159877, 33509932]; DHX8 (BioGRID) [PMID 34079125]; DNAJA1 (BioGRID) [PMID 16159877]; DNAJC8 (BioGRID) [PMID 16159877, 33957083]; DNAJC9 (BioGRID) [PMID 33957083]; DOT1L (BioGRID) [PMID 35850772]; DPY30 (BioGRID) [PMID 16159877]; DUSP1 (IntAct/BioGRID) [PMID 31980649]; DYNC1H1 (BioGRID) [PMID 35831314]; E2F4 (BioGRID) [PMID 35253629]; ECT2 (BioGRID) [PMID 31586073]; EED (BioGRID) [PMID 37689310]; EEF1A1 (BioGRID) [PMID 16159877]; EFTUD2 (IntAct/BioGRID) [PMID 16159877, 28515276, 33509932]; EGFR (BioGRID) [PMID 28065597]; EIF3H (BioGRID) [PMID 16159877]; EIF3I (BioGRID) [PMID 26344197]; EIF4A3 (IntAct/BioGRID) [PMID 16159877, 23084401, 35831314]; EIF5B (BioGRID) [PMID 35831314]; ELAVL1 (BioGRID) [PMID 19322201]; ELOA (BioGRID) [PMID 24981860]; EPB41L3 (IntAct/BioGRID) [PMID 24366813].
SRRM1 interacts with ESR1 (IntAct/BioGRID) [PMID 21182205]; EWSR1 (BioGRID) [PMID 24999758]; FBXW7 (BioGRID) [PMID 33658012]; FUBP1 (BioGRID) [PMID 16159877]; FUS (BioGRID/HPRD) [PMID 12581738]; FZR1 (BioGRID) [PMID 33306668]; GCN1 (BioGRID) [PMID 35831314]; GPKOW (IntAct) [PMID 33509932]; GRK5 (BioGRID) [PMID 22952844]; GRSF1 (BioGRID) [PMID 29395067, 32877691]; GSK3A (BioGRID) [PMID 27684187]; GTF2E1 (BioGRID) [PMID 26344197]; GTF2F1 (BioGRID) [PMID 16159877, 26344197]; GTF2I (BioGRID) [PMID 16159877]; H1-6 (IntAct/BioGRID) [PMID 28514442, 33961781]; H2AB2 (BioGRID) [PMID 33961781]; H2AB3 (BioGRID) [PMID 33961781]; H2AC18 (BioGRID) [PMID 16159877]; H2AC19 (BioGRID) [PMID 16159877]; H2AC4 (BioGRID) [PMID 27248496]; H2AC8 (BioGRID) [PMID 27248496]; H3C1 (BioGRID) [PMID 36089195]; H3C10 (BioGRID) [PMID 36089195]; H3C11 (BioGRID) [PMID 36089195]; H3C12 (BioGRID) [PMID 36089195].
SRRM1 interacts with H3C2 (BioGRID) [PMID 36089195]; H3C3 (BioGRID) [PMID 36089195]; H3C4 (BioGRID) [PMID 36089195]; H3C6 (BioGRID) [PMID 36089195]; H3C7 (BioGRID) [PMID 36089195]; H3C8 (BioGRID) [PMID 36089195]; H4C1 (BioGRID) [PMID 30804502]; H4C11 (BioGRID) [PMID 30804502]; H4C12 (BioGRID) [PMID 30804502]; H4C13 (BioGRID) [PMID 30804502]; H4C14 (BioGRID) [PMID 30804502]; H4C15 (BioGRID) [PMID 30804502]; H4C16 (BioGRID) [PMID 30804502]; H4C2 (BioGRID) [PMID 30804502]; H4C3 (BioGRID) [PMID 30804502]; H4C4 (BioGRID) [PMID 30804502]; H4C5 (BioGRID) [PMID 30804502]; H4C6 (BioGRID) [PMID 30804502]; H4C8 (BioGRID) [PMID 30804502]; H4C9 (BioGRID) [PMID 30804502]; HDAC4 (BioGRID) [PMID 27684187]; HDLBP (BioGRID) [PMID 36244648]; HERC2 (BioGRID) [PMID 29511261]; HNRNPM (BioGRID) [PMID 16159877]; HSPA1A (BioGRID) [PMID 32687490].
SRRM1 interacts with HSPA1B (BioGRID) [PMID 32687490]; HSPA7 (BioGRID) [PMID 32687490]; HSPA8 (BioGRID) [PMID 35831314]; HTATSF1 (BioGRID) [PMID 22939629]; HUWE1 (BioGRID) [PMID 35831314]; IFI16 (BioGRID) [PMID 25693804]; ILF2 (BioGRID) [PMID 26186194, 35831314]; ISY1 (BioGRID) [PMID 16159877]; KHDRBS1 (BioGRID) [PMID 16159877]; KIF14 (BioGRID) [PMID 31586073]; KIF20A (BioGRID) [PMID 31586073]; KIF23 (BioGRID) [PMID 31586073]; KMT2D (BioGRID) [PMID 16159877]; KNOP1 (BioGRID) [PMID 24981860]; KRAS (BioGRID) [PMID 27684187]; LATS1 (BioGRID) [PMID 35941108]; LIN28A (BioGRID) [PMID 24778252]; LMNA (BioGRID) [PMID 16159877, 25948554]; LRRK2 (IntAct/BioGRID) [PMID 31046837]; LTV1 (BioGRID) [PMID 35831314]; LUC7L (BioGRID) [PMID 26186194]; MAFB (BioGRID) [PMID 31822558]; MAGEB2 (BioGRID) [PMID 33961781]; MAGOH (IntAct/BioGRID) [PMID 23084401]; MAP7 (BioGRID) [PMID 33961781].
SRRM1 interacts with MAPT (IntAct) [PMID 26269332]; MED23 (IntAct/BioGRID) [PMID 25281560]; MED4 (IntAct/BioGRID) [PMID 25281560]; MEN1 (BioGRID) [PMID 35850772]; MERTK (HPRD) [PMID 16055720]; MTDH (IntAct/BioGRID) [PMID 34591612]; MYC (BioGRID) [PMID 35013218]; MYCN (BioGRID) [PMID 35013218]; MYH7B (IntAct/BioGRID) [PMID 26496610]; NCBP1 (HPRD) [PMID 12093754]; NCL (BioGRID) [PMID 27049334]; NCOA5 (BioGRID) [PMID 16159877]; NEIL1 (BioGRID) [PMID 33961781]; NES (BioGRID) [PMID 16159877]; NIFK (IntAct/BioGRID) [PMID 26186194, 28514442, 33961781]; NKAPD1 (IntAct/BioGRID) [PMID 28514442, 33961781]; NLE1 (BioGRID) [PMID 37689310]; NOLC1 (BioGRID) [PMID 26344197]; NONO (BioGRID) [PMID 16159877]; NR2C2 (BioGRID) [PMID 30463901]; NRP1 (BioGRID) [PMID 16159877]; NTRK1 (BioGRID) [PMID 25921289]; NUMA1 (BioGRID) [PMID 26344197]; NUP43 (BioGRID) [PMID 37689310]; NUPR1 (BioGRID) [PMID 32780723].
SRRM1 interacts with NXF1 (IntAct/BioGRID/HPRD) [PMID 11546874, 12093754, 35831314]; OBSL1 (BioGRID) [PMID 24711643]; ODF2 (IntAct) [PMID 35709258]; OGFR (BioGRID) [PMID 16159877]; OLIG2 (BioGRID) [PMID 16159877]; P4HA3 (IntAct/BioGRID) [PMID 28514442, 33961781]; PAF1 (BioGRID) [PMID 26344197]; PAIP1 (BioGRID) [PMID 33961781]; PARP1 (BioGRID) [PMID 35013556]; PAXIP1 (BioGRID) [PMID 16159877]; PCBP1 (BioGRID) [PMID 27684187]; PCF11 (BioGRID) [PMID 16159877]; PDGFB (IntAct/BioGRID) [PMID 28514442, 33961781]; PDS5A (BioGRID) [PMID 16159877]; PHF5A (IntAct) [PMID 33509932]; PIN1 (BioGRID/HPRD) [PMID 16055720]; PINK1 (BioGRID) [PMID 31300519]; PLEKHA4 (BioGRID) [PMID 31091453]; PLEKHG4B (IntAct/BioGRID) [PMID 32203420]; PLRG1 (IntAct/BioGRID) [PMID 16159877, 33509932, 35831314]; PNN (BioGRID) [PMID 16159877, 26344197]; PPIE (BioGRID) [PMID 27684187]; PPIL1 (BioGRID) [PMID 16159877]; PPIL2 (IntAct) [PMID 33509932]; PPP1CA (BioGRID) [PMID 35831314].
SRRM1 interacts with PPP1CC (BioGRID) [PMID 30344098]; PRC1 (BioGRID) [PMID 31586073]; PRKDC (BioGRID) [PMID 35831314]; PRNP (IntAct) [PMID 29791485]; PRPF19 (BioGRID) [PMID 16159877, 35831314]; PRPF3 (BioGRID) [PMID 16159877, 26344197]; PRPF40A (BioGRID) [PMID 16159877]; PRPF8 (IntAct/BioGRID) [PMID 10809668, 16159877, 33509932]; PRR3 (BioGRID) [PMID 33961781]; PTBP1 (BioGRID) [PMID 16159877]; PTBP3 (IntAct/BioGRID) [PMID 22575643, 33961781]; PTPN6 (BioGRID) [PMID 28675297]; PUF60 (BioGRID) [PMID 16159877]; PURG (BioGRID) [PMID 33961781]; RAD21 (BioGRID) [PMID 16159877]; RAF1 (BioGRID) [PMID 36244648]; RANBP2 (BioGRID) [PMID 26344197]; RBM14 (BioGRID) [PMID 22939629]; RBM23 (BioGRID) [PMID 16159877]; RBM25 (BioGRID) [PMID 16159877, 22939629, 26344197]; RBM34 (IntAct/BioGRID) [PMID 28514442, 33961781]; RBM39 (BioGRID) [PMID 16051665, 16159877, 35271311]; RBM42 (BioGRID) [PMID 35271311]; RBM48 (IntAct) [PMID 33509932]; RBM8A (BioGRID/HPRD) [PMID 12093754, 16159877, 35831314].
SRRM1 interacts with RBMX (BioGRID) [PMID 16159877, 35831314]; RBMX2 (IntAct) [PMID 33509932]; RC3H1 (BioGRID) [PMID 30209976]; RC3H2 (BioGRID) [PMID 30209976]; RHOBTB1 (BioGRID) [PMID 31871319]; RHOBTB2 (BioGRID) [PMID 31871319]; RNF113A (IntAct/BioGRID) [PMID 33509932, 35819319]; RNPS1 (IntAct/BioGRID/HPRD) [PMID 12093754, 17353931, 33961781, 35831314]; RPL13 (BioGRID) [PMID 33961781]; RPL13A (BioGRID) [PMID 33961781]; RPL14 (IntAct/BioGRID) [PMID 26186194, 28514442, 33961781]; RPL17 (BioGRID) [PMID 33961781]; RPL18A (IntAct/BioGRID) [PMID 28514442]; RPL28 (BioGRID) [PMID 33961781]; RPL36 (BioGRID) [PMID 33961781]; RPL4 (BioGRID) [PMID 33961781]; RPLP0 (BioGRID) [PMID 33961781]; RPS19 (BioGRID) [PMID 16159877]; RPS5 (BioGRID) [PMID 16159877]; RPS7 (BioGRID) [PMID 16159877]; RPSA2 (BioGRID) [PMID 33961781]; SAFB (BioGRID) [PMID 16159877]; SAP18 (BioGRID) [PMID 16159877]; SCARB2 (BioGRID) [PMID 30833792]; SCNM1 (IntAct) [PMID 33509932].
SRRM1 interacts with SF3A1 (BioGRID) [PMID 35271311]; SF3A2 (BioGRID) [PMID 17332742]; SF3B1 (IntAct/BioGRID) [PMID 33509932, 35271311, 35831314]; SF3B2 (IntAct/BioGRID) [PMID 16159877, 33509932, 35831314]; SF3B3 (IntAct/BioGRID) [PMID 16159877, 33509932]; SF3B4 (IntAct/BioGRID) [PMID 16159877, 33509932, 35831314]; SF3B5 (IntAct) [PMID 33509932]; SF3B6 (IntAct) [PMID 33509932]; SFPQ (BioGRID) [PMID 16159877]; SH3KBP1 (BioGRID) [PMID 19531213]; SIRT7 (BioGRID) [PMID 22586326]; SMARCC2 (BioGRID) [PMID 16159877]; SMC1A (BioGRID) [PMID 16159877]; SMC3 (BioGRID) [PMID 16159877]; SMURF1 (BioGRID) [PMID 34662580]; SNCA (IntAct/BioGRID) [PMID 26496610]; SNIP1 (IntAct/BioGRID) [PMID 30404004, 33509932]; SNRNP200 (IntAct/BioGRID) [PMID 16159877, 33509932]; SNRNP40 (IntAct/BioGRID) [PMID 16159877, 33509932, 37689310]; SNRNP70 (BioGRID) [PMID 29802200, 35831314]; SNRPA (BioGRID) [PMID 35271311, 35831314]; SNRPA1 (BioGRID) [PMID 16159877]; SNRPB (IntAct/BioGRID) [PMID 16159877, 33509932, 35271311]; SNRPB2 (BioGRID) [PMID 16159877, 35271311]; SNRPC (BioGRID) [PMID 16159877, 35271311].
SRRM1 interacts with SNRPD1 (IntAct/BioGRID) [PMID 33509932, 35831314]; SNRPD2 (IntAct/BioGRID) [PMID 16159877, 33509932, 35831314]; SNRPD3 (IntAct/BioGRID) [PMID 16159877, 33509932, 35831314]; SNRPE (IntAct/BioGRID) [PMID 16159877, 22939629, 33509932]; SNRPF (IntAct/BioGRID) [PMID 16159877, 33509932, 35271311]; SNRPG (IntAct) [PMID 33509932]; SNW1 (IntAct/BioGRID) [PMID 16159877, 20467437, 33509932]; SOS1 (BioGRID) [PMID 16159877]; SPOP (BioGRID) [PMID 21988832, 28805822, 29996942, 31911863]; SPOUT1 (BioGRID) [PMID 24981860]; SRPK1 (IntAct/BioGRID/HPRD) [PMID 9472028, 32707033]; SRPK2 (IntAct/BioGRID) [PMID 23602568, 26167880, 32707033, 33961781]; SRPK3 (IntAct/BioGRID) [PMID 23602568]; SRRM2 (IntAct/BioGRID/HPRD) [PMID 9531537, 10908574, 16055720, 16159877, 22939629, 26344197 and 2 more]; SRRM4 (IntAct/BioGRID) [PMID 32296183]; SRSF1 (BioGRID) [PMID 33961781, 35831314]; SRSF11 (BioGRID) [PMID 33961781]; SRSF2 (BioGRID) [PMID 16159877, 35831314]; SRSF3 (BioGRID) [PMID 10809668, 16159877, 33961781]; SRSF4 (BioGRID/HPRD) [PMID 9531537, 16159877, 33961781]; SRSF5 (BioGRID/HPRD) [PMID 9531537, 33961781, 35831314]; SRSF6 (BioGRID) [PMID 10809668, 16159877, 33961781]; SRSF7 (BioGRID) [PMID 16159877, 33961781]; SSRP1 (BioGRID) [PMID 35271311]; STAG2 (BioGRID) [PMID 16159877].
SRRM1 interacts with STAU1 (BioGRID) [PMID 29395067]; SUPT16H (BioGRID) [PMID 26344197]; TADA2A (BioGRID) [PMID 20508642]; TAF1 (BIND) [PMID 12808131]; TGFB1 (BioGRID) [PMID 27684187]; THRAP3 (IntAct/HPRD) [PMID 16055720, 20123736]; TIPARP (BioGRID) [PMID 35439318]; TMPO (BioGRID) [PMID 28902428]; TNIP2 (BioGRID) [PMID 27609421]; TOP1 (BioGRID) [PMID 35271311]; TOP2A (BioGRID) [PMID 35831314]; TOP2B (BioGRID) [PMID 16159877]; TRA2A (IntAct/BioGRID) [PMID 26186194, 28514442, 33961781]; TRA2B (BioGRID) [PMID 35831314]; TRIM67 (BioGRID) [PMID 36215168]; U2AF2 (BioGRID) [PMID 26641092]; UBE2O (BioGRID) [PMID 36273042]; UBR5 (BioGRID) [PMID 31365120]; UFL1 (BioGRID) [PMID 32807901]; UPF1 (IntAct) [PMID 11546874]; UPF2 (IntAct/BioGRID/HPRD) [PMID 11546874, 12093754, 35831314]; UPF3A (IntAct/BioGRID) [PMID 11546874]; UPF3B (BioGRID/HPRD) [PMID 12093754, 35831314]; USP14 (BioGRID) [PMID 30425250]; USP7 (BioGRID) [PMID 36243803].
SRRM1 interacts with USP9X (BioGRID) [PMID 35831314]; VIRMA (BioGRID) [PMID 29507755]; VPS18 (IntAct/BioGRID) [PMID 26496610]; WAPL (BioGRID) [PMID 16159877]; WDR70 (BioGRID) [PMID 35831314]; YBX3 (BioGRID) [PMID 16159877]; YWHAG (IntAct/BioGRID/HPRD) [PMID 15324660, 17353931, 28514442, 36931259]; YWHAH (IntAct/BioGRID) [PMID 36931259]; ZC3H10 (BioGRID) [PMID 33961781]; ZC3H14 (BioGRID) [PMID 16159877]; ZC3H18 (IntAct/BioGRID) [PMID 28514442, 29298432, 33961781]; ZCCHC10 (BioGRID) [PMID 33961781]; ZMYND11 (BioGRID) [PMID 25263594]; ZNF22 (IntAct/BioGRID) [PMID 26186194, 28514442]; ZNF346 (BioGRID) [PMID 33961781]; ZNF467 (BioGRID) [PMID 33961781]; ZNF48 (BioGRID) [PMID 33961781]; ZNF638 (BioGRID) [PMID 16159877]; ZPBP (HPRD) [PMID 16055720]; ZRANB1 (BioGRID) [PMID 33853758, 35944360].
SRRM1 is in a complex with ACIN1 (CORUM) [PMID 12226669]; ALYREF (CORUM) [PMID 1473001, 11118221, 11991638, 12093754, 12226669]; AQR (CORUM) [PMID 11991638, 12226669]; BCAS2 (CORUM) [PMID 11101529, 12226669]; BUD13 (CORUM) [PMID 12226669]; BUD31 (CORUM) [PMID 12226669]; BZW1 (CORUM) [PMID 11101529]; CACTIN (CORUM) [PMID 11991638, 12226669]; CD2BP2 (CORUM) [PMID 12226669]; CDC40 (CORUM) [PMID 11991638, 12226669]; CDC5L (CORUM) [PMID 11101529, 11991638, 12226669]; CDK12 (CORUM) [PMID 12226669]; CFAP20 (CORUM) [PMID 12226669]; CIRBP (CORUM) [PMID 12226669]; CPSF6 (CORUM) [PMID 12226669]; CRNKL1 (CORUM) [PMID 11991638, 12226669]; CTNNBL1 (CORUM) [PMID 12226669]; CWC15 (CORUM) [PMID 11101529, 11991638, 12226669]; CWC22 (CORUM) [PMID 11991638, 12226669]; CWC27 (CORUM) [PMID 11991638]; DDX17 (CORUM) [PMID 12226669]; DDX23 (CORUM) [PMID 11991638, 12226669]; DDX39B (CORUM) [PMID 1473001, 12226669]; DDX3X (CORUM) [PMID 12226669]; DDX41 (CORUM) [PMID 11991638, 12226669].
SRRM1 is in a complex with DDX46 (CORUM) [PMID 12226669]; DDX5 (CORUM) [PMID 11991638, 12226669]; DEK (CORUM) [PMID 11118221]; DHX15 (CORUM) [PMID 12226669]; DHX16 (CORUM) [PMID 12226669]; DHX35 (CORUM) [PMID 11991638]; DHX38 (CORUM) [PMID 11991638, 12226669]; DHX8 (CORUM) [PMID 11991638, 12226669]; DHX9 (CORUM) [PMID 12226669]; DNAJC8 (CORUM) [PMID 12226669]; DYNC1H1 (CORUM) [PMID 11101529]; EFTUD2 (CORUM) [PMID 11991638, 12226669]; EIF4A3 (CORUM) [PMID 1473001, 11991638, 12226669]; ESS2 (CORUM) [PMID 11991638, 12226669]; FRG1 (CORUM) [PMID 11991638]; GCN1 (CORUM) [PMID 11101529]; GPATCH1 (CORUM) [PMID 11991638]; HNRNPA1 (CORUM) [PMID 11991638]; HNRNPA2B1 (CORUM) [PMID 11991638]; HNRNPA3 (CORUM) [PMID 11991638]; HNRNPC (CORUM) [PMID 11991638]; HNRNPF (CORUM) [PMID 11991638]; HNRNPH1 (CORUM) [PMID 11991638]; HNRNPK (CORUM) [PMID 11991638]; HNRNPM (CORUM) [PMID 11991638].
SRRM1 is in a complex with HNRNPR (CORUM) [PMID 11991638]; HNRNPU (CORUM) [PMID 11991638]; HSPA8 (CORUM) [PMID 11101529]; HTATSF1 (CORUM) [PMID 12226669]; IGF2BP3 (CORUM) [PMID 12226669]; IK (CORUM) [PMID 12226669]; ILF2 (CORUM) [PMID 11101529]; ISY1 (CORUM) [PMID 11991638, 12226669]; LSM2 (CORUM) [PMID 11991638, 12226669]; LSM3 (CORUM) [PMID 11991638, 12226669]; LSM4 (CORUM) [PMID 12226669]; LSM6 (CORUM) [PMID 12226669]; LSM7 (CORUM) [PMID 12226669]; LUC7L3 (CORUM) [PMID 12226669]; MAGOH (CORUM) [PMID 1473001, 11991638, 12226669]; MFAP1 (CORUM) [PMID 12226669]; MOV10 (CORUM) [PMID 12226669]; MTREX (CORUM) [PMID 11991638, 12226669]; NCBP1 (CORUM) [PMID 12226669]; NCBP2 (CORUM) [PMID 12226669]; NUDT21 (CORUM) [PMID 12226669]; NXF1 (CORUM) [PMID 12093754]; PABPC1 (CORUM) [PMID 11991638, 12226669]; PAXBP1 (CORUM) [PMID 12226669]; PLRG1 (CORUM) [PMID 11101529, 11991638, 12226669].
SRRM1 is in a complex with PNN (CORUM) [PMID 11991638]; PPIE (CORUM) [PMID 11991638, 12226669]; PPIH (CORUM) [PMID 12226669]; PPIL1 (CORUM) [PMID 11991638, 12226669]; PPIL2 (CORUM) [PMID 12226669]; PPIL3 (CORUM) [PMID 11991638, 12226669]; PPM1D (CORUM) [PMID 11101529]; PPM1G (CORUM) [PMID 12226669]; PPP1CA (CORUM) [PMID 11101529]; PPWD1 (CORUM) [PMID 11991638, 12226669]; PRKDC (CORUM) [PMID 11101529]; PRP4K (CORUM) [PMID 11991638, 12226669]; PRPF18 (CORUM) [PMID 12226669]; PRPF19 (CORUM) [PMID 11101529, 11991638, 12226669]; PRPF3 (CORUM) [PMID 12226669]; PRPF31 (CORUM) [PMID 12226669]; PRPF4 (CORUM) [PMID 12226669]; PRPF40A (CORUM) [PMID 12226669]; PRPF6 (CORUM) [PMID 11991638, 12226669]; PRPF8 (CORUM) [PMID 10809668, 11991638, 12226669]; PUF60 (CORUM) [PMID 12226669]; RALY (CORUM) [PMID 11991638]; RBM15 (CORUM) [PMID 12226669]; RBM17 (CORUM) [PMID 12226669]; RBM22 (CORUM) [PMID 11991638, 12226669].
SRRM1 is in a complex with RBM25 (CORUM) [PMID 12226669]; RBM39 (CORUM) [PMID 12226669]; RBM8A (CORUM) [PMID 1473001, 11118221, 11991638, 12093754, 12226669]; RBMX (CORUM) [PMID 11101529, 11991638]; RNPS1 (CORUM) [PMID 1473001, 11118221, 12093754, 12226669]; SART1 (CORUM) [PMID 11991638, 12226669]; SCAF8 (CORUM) [PMID 11101529]; SF1 (CORUM) [PMID 12226669]; SF3A1 (CORUM) [PMID 11991638, 12226669]; SF3A2 (CORUM) [PMID 11991638, 12226669]; SF3A3 (CORUM) [PMID 11991638, 12226669]; SF3B1 (CORUM) [PMID 11101529, 11991638, 12226669]; SF3B2 (CORUM) [PMID 11101529, 11991638, 12226669]; SF3B3 (CORUM) [PMID 11991638, 12226669]; SF3B4 (CORUM) [PMID 11101529, 12226669]; SF3B6 (CORUM) [PMID 12226669]; SFI1 (CORUM) [PMID 11101529]; SFPQ (CORUM) [PMID 11101529]; SLU7 (CORUM) [PMID 11991638, 12226669]; SMNDC1 (CORUM) [PMID 12226669]; SMU1 (CORUM) [PMID 12226669]; SNRNP200 (CORUM) [PMID 11991638, 12226669]; SNRNP27 (CORUM) [PMID 12226669]; SNRNP40 (CORUM) [PMID 11991638, 12226669]; SNRNP70 (CORUM) [PMID 10339552, 12226669].
SRRM1 is in a complex with SNRPA (CORUM) [PMID 11101529, 12226669]; SNRPA1 (CORUM) [PMID 10339552, 11101529, 11991638, 12226669]; SNRPB (CORUM) [PMID 11991638, 12226669]; SNRPB2 (CORUM) [PMID 11991638, 12226669]; SNRPC (CORUM) [PMID 12226669]; SNRPD1 (CORUM) [PMID 11101529, 11991638, 12226669]; SNRPD2 (CORUM) [PMID 11101529, 11991638, 12226669]; SNRPD3 (CORUM) [PMID 11101529, 11991638, 12226669]; SNRPE (CORUM) [PMID 11991638, 12226669]; SNRPF (CORUM) [PMID 11991638, 12226669]; SNRPG (CORUM) [PMID 11991638, 12226669]; SNU13 (CORUM) [PMID 12226669]; SNW1 (CORUM) [PMID 11991638, 12226669]; SPEN (CORUM) [PMID 12226669]; SRRM2 (CORUM) [PMID 9531537, 10339552, 11991638, 12226669]; SRRT (CORUM) [PMID 12226669]; SRSF1 (CORUM) [PMID 11101529, 11991638, 12226669]; SRSF11 (CORUM) [PMID 12226669]; SRSF2 (CORUM) [PMID 11101529, 12226669]; SRSF3 (CORUM) [PMID 12226669]; SRSF4 (CORUM) [PMID 12226669]; SRSF5 (CORUM) [PMID 12226669]; SRSF6 (CORUM) [PMID 12226669]; SRSF7 (CORUM) [PMID 12226669]; SRSF9 (CORUM) [PMID 12226669].
SRRM1 is in a complex with SYF2 (CORUM) [PMID 11991638, 12226669]; SYNCRIP (CORUM) [PMID 11991638]; TCERG1 (CORUM) [PMID 12226669]; TCF4 (CORUM) [PMID 11101529]; TFIP11 (CORUM) [PMID 11991638, 12226669]; THOC1 (CORUM) [PMID 12226669]; THOC2 (CORUM) [PMID 12226669]; THOC3 (CORUM) [PMID 12226669]; THOC5 (CORUM) [PMID 12226669]; THOC6 (CORUM) [PMID 12226669]; THOC7 (CORUM) [PMID 12226669]; TOP2A (CORUM) [PMID 11101529]; TRA2B (CORUM) [PMID 10339552, 12226669]; TRIR (CORUM) [PMID 12226669]; TXNL4A (CORUM) [PMID 12226669]; U2AF1 (CORUM) [PMID 11991638, 12226669]; U2AF2 (CORUM) [PMID 12226669]; U2SURP (CORUM) [PMID 12226669]; UPF2 (CORUM) [PMID 12093754]; UPF3B (CORUM) [PMID 1473001, 12093754]; USP39 (CORUM) [PMID 12226669]; VIRMA (CORUM) [PMID 12226669]; WBP11 (CORUM) [PMID 12226669]; WDR83 (CORUM) [PMID 11991638]; WTAP (CORUM) [PMID 12226669].
SRRM1 is in a complex with XAB2 (CORUM) [PMID 11991638, 12226669]; ZCCHC8 (CORUM) [PMID 11991638]; ZNF207 (CORUM) [PMID 12226669].